tbi
Homo sapiens, Harmonizome dataset GeneRIF Biological Term Annotations

Set type: biological term
Association: gene-biological term associations from literature-supported statements describing functions of genes
Measurement: association by literature curation

Genes (20):
ACE, ANKK1, APOE, ASIC1, BMP2, COMT, CRP, CTSB, DRD2, EPHA4, GFAP, ITGAM, MMP9, MYD88, NAMPT, NGF, PARP1, S100B, SPTA1, TARDBP
